Organism: Homo sapiens
Source: Harmonizome dataset HPO Gene-Disease Associations
Set type: phenotype
Association: gene-phenotype associations by mapping disease genes to disease phenotypes
Measurement: association by data aggregation

Genes (290):
TNNI3, SDHAF1, DPM3, MT-TS1, MYPN, H19, BAZ1B, PEX19, SLX4, NF1, FANCA, FXN, PEX10, LIAS, FHL1, PRKAG2, PIGT, PEX7, CAV1, FANCB, ACADS, NDUFAF2, FANCL, FANCF, NAGLU,
COG7, NDUFA11, ACAD8, NUBPL, KCNAB2, NDUFS4, TTR, MT-CO1, TNNT2, ATP5F1E, PLN, RFC2, PEX14, MYH7, CHKB, PMM2, SGCB, FKRP, BRCA2, RMRP, MMUT, XK, GPC3, MT-ND5, HBB,
HJV, FHL2, MAP2K1, MT-ND6, SCN5A, TMEM70, MYH6, SLC22A5, SSTR5, FANCC, FANCD2, PSEN2, PSEN1, VCL, GABRD, FANCI, PTPN11, MYBPC3, MT-TK, CISD2, POLG, RAD51C, SLC25A3, ERBB3, TGFB3,
NEXN, SKI, NDUFA1, FANCE, MRPL3, PEX6, HFE, ABCC9, ABCC6, COQ2, ALG1, GJA5, DLD, PRPS1, TPM3, NAGA, DSG2, IL12B, ACTA1, ACTN2, ALMS1, TGFB1, DNAJC19, PEX3, NDUFB9,
SLC25A4, D2HGDH, RBM20, MYOZ2, NDUFAF4, HGSNAT, MT-TW, PKP2, GLA, TMEM43, GSN, MT-TQ, ARSB, FIG4, LIMK1, KRAS, KLF1, TPM1, MRPS22, BAG3, HPS1, MYOT, PEX26, SLC19A2, PCCB,
PNPLA2, MTO1, PEX16, GPC4, AIP, TMPO, PEX13, DOLK, MT-ND4, CPT2, MGME1, DCAF8, AGL, NDUFB3, ERCC4, PEX11B, CRYAB, NDUFV1, RAF1, YARS2, BOLA3, GTF2I, EYA4, BCS1L, PCCA,
WFS1, GYS1, PDGFRA, HAMP, PRDM16, SCO2, HADHB, RMND1, ACADVL, DSP, NDUFS2, SGSH, EPG5, KCNJ8, TTPA, CLIP2, SGCA, MT-ND1, POMT1, AGPAT2, RYR2, ACTC1, PALB2, HRAS, TTN,
PEX12, PGM1, NDUFAF3, MYL3, PEX2, NDUFV2, TBL2, MT-CO3, COX7B, CSRP3, SDHA, SPEG, SLC25A20, BRIP1, SELENON, MLYCD, FBXL4, TNNC1, IDH2, PEX5, FANCM, SLC2A10, LMNA, FOS, SOS1,
COX6B1, COX14, MT-TE, CPT1A, TMEM126A, CALR3, AGK, RBCK1, GATA4, MT-TS2, TCAP, IDUA, TWNK, MT-CO2, MT-TF, GMPPB, DES, SNAP29, MYLK2, ELAC2, NRAS, UBR1, PET100, NDUFAF5, DMD,
COL7A1, NEU1, NDUFS6, COX20, DSC2, GTF2IRD1, MRPL44, COA5, LAMA4, KCNQ1OT1, NDUFS3, HADHA, ELN, FAH, VPS13A, RIT1, TSFM, CAV3, PHYH, HCCS, ANKRD11, NDUFS1, BRAF, ATPAF2, FTO,
CDKN1C, GNAS, MT-TL1, FKTN, GNS, AHCY, ADCY5, FASTKD2, FANCG, MLX, TXNRD2, BSCL2, GBE1, SHOC2, GLB1, MAP2K2, LDB3, GATAD1, GNPTAB, MT-TH, LAMP2, HLA-B, AARS2, FOXRED1, RAB3GAP2,
NSD1, SYNE2, JUP, SGCD, NDUFAF1, MYL2, TPI1, ANKS6, HADH, TAFAZZIN, TACO1, HSD17B10, ACAD9, PEX1, COX10

Gene set: cardiomyopathy
A group of diseases in which the dominant feature is the involvement of the CARDIAC MUSCLE itself. Cardiomyopathies are classified according to their predominant pathophysiological features (DILATED CARDIOMYOPATHY; HYPERTROPHIC CARDIOMYOPATHY; RESTRICTIVE CARDIOMYOPATHY) or their etiological/pathological factors (CARDIOMYOPATHY, ALCOHOLIC; ENDOCARDIAL FIBROELASTOSIS).. A disease of the heart muscle or myocardium proper. Cardiomyopathies may be classified as either primary or secondary, on the basis of etiology, or on the pathophysiology of the lesion: hypertrophic, dilated, or restrictive. (Experimental Factor Ontology, EFO_0000318)
Link: http://compbio.charite.de/hpoweb/showterm?id=HP:0001638
